Gene set: CRH
Species: Homo sapiens
Database: Harmonizome dataset Pathway Commons Protein-Protein Interactions
Description: corticotropin releasing hormone. Corticotropin-releasing hormone is secreted by the paraventricular nucleus (PVN) of the hypothalamus in response to stress. Marked reduction in this protein has been observed in association with Alzheimer disease and autosomal recessive hypothalamic corticotropin deficiency has multiple and potentially fatal metabolic consequences including hypoglycemia and hepatitis. In addition to production in the hypothalamus, this protein is also synthesized in peripheral tissues, such as T lymphocytes and is highly expressed in the placenta. In the placenta it is a marker that determines the length of gestation and the timing of parturition and delivery. A rapid increase in circulating levels of the hormone occurs at the onset of parturition, suggesting that, in addition to its metabolic functions, this protein may act as a trigger for parturition. [provided by RefSeq, Apr 2010] (NCBI Entrez Gene Database, 1392)
Link: http://www.ncbi.nlm.nih.gov/gene/1392
Set type: interacting protein
Association: protein-protein associations from low-throughput or high-throughput protein-protein interaction data
Measurement: association by data aggregation

Genes (3):
- CRHR1 (corticotropin releasing hormone receptor 1)
- CRHR2 (corticotropin releasing hormone receptor 2)
- HNF1A (HNF1 homeobox A)
